Organism: Homo sapiens
Source: Harmonizome dataset GO Biological Process Annotations
Set type: biological process
Association: gene-biological process associations from curated gene annotations
Measurement: association by literature curation

Genes (20):
- RAB34 (RAB34, member RAS oncogene family)
- CPLX2 (complexin 2)
- LAMTOR1 (late endosomal/lysosomal adaptor, MAPK and MTOR activator 1)
- LAT2 (linker for activation of T cells family member 2)
- MRGPRX2 (MAS related GPR family member X2)
- RASGRP1 (RAS guanyl releasing protein 1)
- LAT (linker for activation of T cells)
- VPS33A (VPS33A core subunit of CORVET and HOPS complexes)
- HDAC6 (histone deacetylase 6)
- VPS33B (VPS33B late endosome and lysosome associated)
- PIK3CD (phosphatidylinositol-4,5-bisphosphate 3-kinase catalytic subunit delta)
- KIT (KIT proto-oncogene, receptor tyrosine kinase)
- PIK3CG (phosphatidylinositol-4,5-bisphosphate 3-kinase catalytic subunit gamma)
- PLA2G3 (phospholipase A2 group III)
- MAP6D1 (MAP6 domain containing 1)
- MILR1 (mast cell immunoglobulin like receptor 1)
- TMEM106B (transmembrane protein 106B)
- S100A13 (S100 calcium binding protein A13)
- MAP6 (microtubule associated protein 6)
- CHGA (chromogranin A)

Set: lysosome localization
Any process in which a lysosome is transported to, and/or maintained in, a specific location. (Gene Ontology, GO_0032418)
Link: http://amigo.geneontology.org/amigo/term/GO:0032418
